Pathway: icosapentaenoate biosynthesis II (6-desaturase, mammals)
Species: Homo sapiens
Database: Biocyc, Enrichment Map gene sets
Identifier: PWY-7049

Genes (8):
FADS2, ACSM4, ACSM5, ACSM3, ACSL1, FADS1, ELOVL5, ACSM6
